TRPV6
Homo sapiens, Harmonizome dataset Pathway Commons Protein-Protein Interactions

transient receptor potential cation channel, subfamily V, member 6. This gene encodes a member of a family of multipass membrane proteins that functions as calcium channels. The encoded protein contains N-terminal ankyrin repeats, which are required for channel assembly and regulation. Translation initiation for this protein occurs at a non-AUG start codon that is decoded as methionine. This gene is situated next to a closely related gene for transient receptor potential cation channel subfamily V member 5 (TRPV5). This locus has experienced positive selection in non-African populations, resulting in several non-synonymous codon differences among individuals of different genetic backgrounds. [provided by RefSeq, Feb 2015] (NCBI Entrez Gene Database, 55503)

Link: http://www.ncbi.nlm.nih.gov/gene/55503
Set type: interacting protein
Association: protein-protein associations from low-throughput or high-throughput protein-protein interaction data
Measurement: association by data aggregation

Genes (122):
- ACTA2 (actin alpha 2, smooth muscle)
- ACTG2 (actin gamma 2, smooth muscle)
- ACTN2 (actinin alpha 2)
- ACTN3 (actinin alpha 3)
- AKAP9 (A-kinase anchoring protein 9)
- ANXA2 (annexin A2)
- BLK (BLK proto-oncogene, Src family tyrosine kinase)
- CALB1 (calbindin 1)
- CALD1 (caldesmon 1)
- CALM1 (calmodulin 1)
- CAMK2A (calcium/calmodulin dependent protein kinase II alpha)
- CAMK2B (calcium/calmodulin dependent protein kinase II beta)
- CAMK2D (calcium/calmodulin dependent protein kinase II delta)
- CAMK2G (calcium/calmodulin dependent protein kinase II gamma)
- CNGA1 (cyclic nucleotide gated channel subunit alpha 1)
- CNGB1 (cyclic nucleotide gated channel subunit beta 1)
- CPLX1 (complexin 1)
- CSNK1A1 (casein kinase 1 alpha 1)
- DES (desmin)
- DLG4 (discs large MAGUK scaffold protein 4)
- DMD (dystrophin)
- FGR (FGR proto-oncogene, Src family tyrosine kinase)
- FKBP1A (FKBP prolyl isomerase 1A)
- FYN (FYN proto-oncogene, Src family tyrosine kinase)
- GRIN1 (glutamate ionotropic receptor NMDA type subunit 1)
- GRIN2A (glutamate ionotropic receptor NMDA type subunit 2A)
- GRIN2B (glutamate ionotropic receptor NMDA type subunit 2B)
- GRIN2C (glutamate ionotropic receptor NMDA type subunit 2C)
- GRIN2D (glutamate ionotropic receptor NMDA type subunit 2D)
- HCK (HCK proto-oncogene, Src family tyrosine kinase)
- ITGA1 (integrin subunit alpha 1)
- ITGB5 (integrin subunit beta 5)
- LCK (LCK proto-oncogene, Src family tyrosine kinase)
- LMOD1 (leiomodin 1)
- LYN (LYN proto-oncogene, Src family tyrosine kinase)
- MAPK1 (mitogen-activated protein kinase 1)
- MAPK3 (mitogen-activated protein kinase 3)
- MDFI (MyoD family inhibitor)
- MYBPC1 (myosin binding protein C1)
- MYBPC2 (myosin binding protein C2)
- MYBPC3 (myosin binding protein C3)
- MYH11 (myosin heavy chain 11)
- MYH3 (myosin heavy chain 3)
- MYH6 (myosin heavy chain 6)
- MYH8 (myosin heavy chain 8)
- MYL1 (myosin light chain 1)
- MYL12B (myosin light chain 12B)
- MYL2 (myosin light chain 2)
- MYL3 (myosin light chain 3)
- MYL4 (myosin light chain 4)
- MYL6 (myosin light chain 6)
- MYL6B (myosin light chain 6B)
- MYL9 (myosin light chain 9)
- NEB (nebulin)
- NEDD4 (NEDD4 E3 ubiquitin protein ligase)
- NEFL (neurofilament light chain)
- NFATC1 (nuclear factor of activated T cells 1)
- NFATC2 (nuclear factor of activated T cells 2)
- NFATC3 (nuclear factor of activated T cells 3)
- NOS3 (nitric oxide synthase 3)
- PLA2G4A (phospholipase A2 group IVA)
- PPFIA1 (PPFI scaffold protein A1)
- PPFIA2 (PPFI scaffold protein A2)
- PPFIA3 (PPFI scaffold protein A3)
- PPFIA4 (PPFI scaffold protein A4)
- PPP3CA (protein phosphatase 3 catalytic subunit alpha)
- PPP3CB (protein phosphatase 3 catalytic subunit beta)
- PPP3R1 (protein phosphatase 3 regulatory subunit B, alpha)
- PRKCA (protein kinase C alpha)
- PRKCB (protein kinase C beta)
- PRKCD (protein kinase C delta)
- PRKCG (protein kinase C gamma)
- PRKCZ (protein kinase C zeta)
- PTK2 (protein tyrosine kinase 2)
- PTK2B (protein tyrosine kinase 2 beta)
- PTPN1 (protein tyrosine phosphatase non-receptor type 1)
- PXN (paxillin)
- PYGB (glycogen phosphorylase B)
- PYGL (glycogen phosphorylase L)
- PYGM (glycogen phosphorylase, muscle associated)
- RAB3A (RAB3A, member RAS oncogene family)
- RASGRF1 (Ras protein specific guanine nucleotide releasing factor 1)
- RASGRF2 (Ras protein specific guanine nucleotide releasing factor 2)
- RASGRP1 (RAS guanyl releasing protein 1)
- RASGRP2 (RAS guanyl releasing protein 2)
- RASGRP4 (RAS guanyl releasing protein 4)
- RHO (rhodopsin)
- RIMS1 (regulating synaptic membrane exocytosis 1)
- S100A10 (S100 calcium binding protein A10)
- SLC17A7 (solute carrier family 17 member 7)
- SNAP25 (synaptosome associated protein 25)
- SORBS1 (sorbin and SH3 domain containing 1)
- SORBS3 (sorbin and SH3 domain containing 3)
- SPHK1 (sphingosine kinase 1)
- SRC (SRC proto-oncogene, non-receptor tyrosine kinase)
- STX1A (syntaxin 1A)
- STXBP1 (syntaxin binding protein 1)
- SYT1 (synaptotagmin 1)
- SYT5 (synaptotagmin 5)
- TCAP (titin-cap)
- TLN1 (talin 1)
- TMOD1 (tropomodulin 1)
- TNNC1 (troponin C1, slow skeletal and cardiac type)
- TNNC2 (troponin C2, fast skeletal type)
- TNNI1 (troponin I1, slow skeletal type)
- TNNI2 (troponin I2, fast skeletal type)
- TNNI3 (troponin I3, cardiac type)
- TNNT1 (troponin T1, slow skeletal type)
- TNNT2 (troponin T2, cardiac type)
- TNNT3 (troponin T3, fast skeletal type)
- TPM1 (tropomyosin 1)
- TPM2 (tropomyosin 2)
- TPM3 (tropomyosin 3)
- TPM4 (tropomyosin 4)
- TSPOAP1 (TSPO associated protein 1)
- TTN (titin)
- UBC (ubiquitin C)
- UNC13B (unc-13 homolog B)
- VAMP2 (vesicle associated membrane protein 2)
- VCL (vinculin)
- VIM (vimentin)
- YES1 (YES proto-oncogene 1, Src family tyrosine kinase)
